Organism: Mus musculus
Source: miEAA, miRTarBase mature

microRNAs (15):
mmu-miR-10a-5p, mmu-miR-10b-5p, mmu-miR-709, mmu-miR-290a-5p, mmu-miR-292a-5p, mmu-miR-298-5p, mmu-miR-1199-5p, mmu-miR-1195, mmu-miR-151-5p, mmu-miR-3089-5p, mmu-miR-5135, mmu-miR-804, mmu-miR-706, mmu-miR-665-3p, mmu-miR-339-5p

microRNA set: Rac2
